Set: E2F4 MEL cell line mm9
Species: Mus musculus
Database: Enrichr library ENCODE TF ChIP-seq 2015
Set type: target genes near binding peaks of a transcription factor in ChIP experiments
Resource: http://genome.ucsc.edu/ENCODE/downloads.html

Genes (549):
1110059G10Rik, 1700001G17Rik, 1700028E10Rik, 1700102H20Rik, 1700123M08Rik, 1810014B01Rik, 2210408I21Rik, 2610020C07Rik, 2810408I11Rik, 2810454H06Rik, 4833418N02Rik, 4933405L10Rik, 6820408C15Rik, 9330151L19Rik, A430005L14Rik, A630089N07Rik, AA465934, Afmid, Agfg2, AI450353, AK010878, Aldh6a1, Alms1, Alyref, Anapc11,
Anapc15, Anapc5, Ankle1, Anp32e, Antkmt, Ap4m1, Apoo, Apoo-ps, Arl6ip6, Atad2, Atad5, Atl3, Atm, Atp13a3, Atp5mf, Atp5pd, Atrx, Rad54l, Aurkb, B230219D22Rik, Bag6, Bard1, BC003331, BC052040, BC068281, Birc5,
Bola1, Brca1, Brca2, Brip1, Brme1, Brms1l, Btbd8, C2cd3, Camk2n2, Casp2, Casp8ap2, Cc2d1a, Ccdc138, Ccdc15, Cchcr1, Ccna2, Ccne1, Ccne2, Ccnf, Ccnyl1, Ccp110, Cd2bp2, Cdc25a, Cdc37, Cdc45,
Cdc6, Cdc7, Cdca2, Cdca5, Cdca7, Cdk1, Cdt1, Cenph, Cenpi, Cenpk, Cenpo, Cenpq, Cenps, Cep152, Cep250, Cep41, Cep57, Cep57l1, Cgas, Chaf1b, Chek1, Cherp, Chtf18, Cldn34c1, Clhc1,
Clspn, Cnot6, Cnot9, Cnpy3, Cntrl, Commd9, Coro2a, Cox7c, Cox8a, Cramp1, Csnk2b, Cstf2, Ctc1, Ctdspl2, Cul1, Cyp21a1, D130020L05Rik, D330041H03Rik, D430020J02Rik, Dcp2, Ddx39b, Dek, Dennd1a, Depdc1a, Dgcr8,
Dhfr, Dhx9, Diaph3, Dleu2, Dna2, Dnaaf2, Dnajc4, Dnph1, Dop1a, Dscc1, Dtl, Dtymk, Dusp1, Dut, Dxo, E2f1, E2f2, E2f3, E2f7, E2f8, Efcab7, Eif1, Eif2s2, Eif3k, Eif4enif1,
Eldr, Emc3, Emsy, Enkd1, Ercc5, Erh, Esco2, Espl1, Etaa1, Exo1, Exosc2, Ezh2, Ezr, Fam111a, Fam76b, Fanca, Fancc, Fancd2, Fanci, Fancl, Fancm, Fastkd3, Fbxo47, Fbxo48, Fbxo5,
Fchsd2, Fen1, Ferry3, Fhod1, Fignl1, Fkbp1b, Fkbp3, Fmr1, Fmr1os, Fnbp4, Foxn2, Fxn, Gabpb2, Get3, Gins1, Gins2, Gins3, Gm10789, Gm20604, Gm38431, Gnb1l, Gpank1, Gpd2, Gpr19, Gtf2b,
Gtf3c5, H1f1, H2ac10, H2ac4, H2ac7, H2ax, H2az2, H2bc3, H2bc7, H3c1, H3c2, H3c3, H3c4, H3c8, H4c1, Hat1, Haus4, Haus5, Haus6, Hdgfl2, Helb, Hells, Helq, Hmga2-ps1, Hmgb2,
Hnrnpd, Hnrnpul1, Hprt1, Ift122, Ift140, Incenp, Ing5, Rif1, Ints7, Ipo9, Iqgap3, Itgb3bp, Kash5, Kbtbd8, Kctd2, Kctd9, Kif11, Kif13b, Kif15, Kif2c, Kmt5b, Kntc1, Kpna3, Larp7, Lig1,
Lin52, Lmnb1, Lrr1, Lsm2, Ltn1, Mageb3, Magoh, Map1a, Map4k1, Mbd4, Mbnl3, Mcm2, Mcm3, Mcm4, Mcm5, Mcm6, Mcm7, Mdc1, Med9, Med9os, Mepce, Mfap1a, Mfsd11, Mir449c, Mir713,
Mms22l, Mmut, Mns1, Mpzl1, Mrnip, Mrpl14, Mrpl18, Mrpl42, Mrpl51, Mrps18c, Msh2, Msh3, Msh5, Msh6, Msl3, Mto1, Mtrr, Mutyh, Mxd3, Mybl2, Nadk2, Nasp, Nbr1, Ncapd2, Ncapd3,
Ncapg2, Ncaph, Ndc80, Neil3, Nemp1, Nemp2, Nfya, Nmral1, Nolc1, Nop58, Npat, Nsl1, Nsmce1, Nucks1, Nup153, Nup155, Nup85, Nusap1, Nxt1, Oard1, Oip5, Oip5os1, Orc1, P2rx3, Paics,
Paqr4, Pars2, Pask, Pbk, Pclaf, Pcna, Pdp1, Pds5b, Pfkm, Pgk1, Pgp, Phc1, Phf19, Pias1, Pidd1, Pim1, Pisd-ps2, Pkmyt1, Pmf1, Pml, Pola1, Pola2, Pold1, Pold3, Pole2,
Polh, Rpa2, Polr1g, Polr2m, Pop7, Pot1a, Ppat, Ppia, Ppil1, Ppil4, Ppme1, Ppp1cc, Ppp1r13l, Ppp1r7, Ppp4r3a, Ppwd1, Prc1, Prdx4, Prelid3b, Prim1, Prim2, Prkdc, Prpf38a, Prpf40a, Prps1,
Psmc4, Ptma, Ptrhd1, Rab3d, Rab8a, Rad18, Rad51ap1, Rad51b, Rad51c, Ranbp1, Ranbp3, Rassf3, Raver1, Rbl1, Rbm15, Rbm3, Rbm3os, Rev1, Rfc2, Rfc3, Rfc4, Rhebl1, Ribc1, Rmi2, Rnaseh2b,
Rnf10, Rnf168, Rnps1, Rpa1, Rprd1b, Rpusd1, Rrm1, Rrm2, Rsl1d1, Rsrc2, Rtel1, Scaf8, Selenoh, Senp1, Sesn1, Sf3b2, Sgsm2, Shcbp1, Shmt1, Shmt2, Siva1, Ska1, Slbp, Rfc1, Slc25a19,
Slc39a9, Slc43a3, Slc75a1, Slc9a5, Slf1, Slfnlnc, Slk, Smc1a, Smc2, Smc2os, Smchd1, Smpd4, Smyd4, Snord7, Snrpd1, Snu13, Snw1, Socs4, Spop, Srsf1, Srsf2, Srsf3, Srsf4, Srsf7, Ssmem1,
Ssrp1, Stag1, Sumo1, Supt16, Supt3, Suz12, Taok2, Tatdn3, Tbc1d15, Tbc1d24, Tcf19, Tcp1, Tedc2, Tesk2, Tex14, Tex30, Tfb1m, Tfdp1, Ticrr, Timeless, Timm50, Tipin, Tjap1, Tk1, Tmco1,
Tmem209, Tmem258, Tmem63b, Tmpo, Tmub2, Tmx1, Tnfaip8l1, Toe1, Top2a, Topbp1, Tor1aip1, Tor1aip2, Tpr, Tra2a, Tra2b, Traip, Trap1a, Trim27, Trim39, Trir, Trmt2a, Tsr1, Tssc4, Ttk, Ttc7,
Ttf2, Tuba1b, Tubb5, Tyms, U2af1, U2surp, Ubap2, Ube3d, Ubr7, Ubxn8, Ufd1, Ugp2, Uhrf1, Ulk4, Utp3, Vps26b, Vps26c, Vps37b, Wdhd1, Wdr76, Wdr90, Whr1, Wtap, Xkr5, Xpo5,
Rad51, Xrcc2, Ybx2, Ythdf3, Zcchc3, Zcwpw1, Zfp101, Zfp180, Zfp27, Zfp280d, Zfp367, Zfp383, Zfp512, Zfp688, Zfp703, Zfp808, Zfp871, Zfpl1, Zfyve26, Zgrf1, Zmym4, Zmynd19, Zswim9
